# cysteine-type deubiquitinase activity

Organism: Candida parapsilosis CDC317
Source: Gene Ontology annotations
Aspect: molecular function
Evidence codes: IEA electronic annotation

An thiol-dependent isopeptidase activity that cleaves ubiquitin from a target protein to which it is conjugated.

Genes annotated directly (3):
- CPAR2_108180 (putative ubiquitin-specific protease): enables, IEA
- CPAR2_406770 (uncharacterized protein): enables, IEA
- YUH2 (Yuh2p): enables, IEA

Identifier: GO:0004843
Synonyms: thiol-dependent deubiquitinase; thiol-dependent ubiquitin-specific protease activity; thiol-dependent ubiquitinyl hydrolase activity
Parent terms: is a cysteine-type peptidase activity; is a deubiquitinase activity
